GO term: epithelial cell migration
Species: Homo sapiens
Database: Gene Ontology annotations
Description: The orderly movement of an epithelial cell from one site to another, often during the development of a multicellular organism.
Identifier: GO:0010631
Parent terms: is a ameboidal-type cell migration; part of epithelium migration
Child terms with annotated genes: keratinocyte migration (4); intestinal epithelial cell migration (2); podocyte cell migration (6); melanocyte migration (2)
Aspect: biological process
Evidence codes: IDA direct assay; IEA electronic annotation; IMP mutant phenotype; ISS sequence or structural similarity

Genes annotated directly (7):
- PKN1 (protein kinase N1): involved in, IMP PMID:21754995; IEA
- NANOS1 (nanos C2HC-type zinc finger 1): involved in, IDA PMID:17047063
- FAT2 (FAT atypical cadherin 2): involved in, IMP PMID:17900869; IDA PMID:29053796
- PKN2 (protein kinase N2): involved in, IDA PMID:21754995; IEA
- PKN3 (protein kinase N3): involved in, IDA PMID:21754995; IEA
- OCLN (occludin): involved in, ISS
- SMAD4 (SMAD family member 4): involved in, IMP (part of epithelial to mesenchymal transition) PMID:30741461

Further genes annotated to more specific terms (14):
KRT2, TMIGD1, ARSB, TESK1, ROCK1, FERMT1, KANK1, KIT, ANLN, ZEB2, KANK2, LRG1, KRT16, DAAM2
